brain disease
Mus musculus, Alliance of Genome Resources disease annotations

A central nervous system disease that is located in the brain.

Identifier: DOID:936
Synonyms: brain diseases; brain disorder; brain disorders; central nervous system intracranial disorders; encephalon disease; encephalon diseases
Parent terms: is a central nervous system disease
Child terms with annotated genes: Athabaskan brainstem dysgenesis syndrome (1); diabetic encephalopathy (7); congenital disorder of deglycosylation 2 (1); immunodeficiency 90 (1); neonatal severe encephalopathy with lactic acidosis and brain abnormalities (1); complex cortical dysplasia with other brain malformations (292); infantile cerebral and cerebellar atrophy with postnatal progressive microcephaly (1); amblyopia (5); brain compression (1); alveolar echinococcosis (5); hepatic encephalopathy (24); cerebral degeneration (163); cystic echinococcosis (6); disease of mental health (2598); epilepsy (793); hypothalamic disease (127); encephalomalacia (2); cerebellar disease (294); brain edema (29); movement disease (904); prion disease (29); cerebrovascular disease (843); basal ganglia disease (615); Brain Injuries (55); Pseudo-TORCH Syndrome (1); Leukoencephalopathies (244); Brain Hypoxia (1); Metabolic Brain Diseases (290); Brain Neoplasms (383); Headache Disorders (33); Central Auditory Diseases (16); Chronic Brain Damage (18); intracranial hypertension (5); encephalitis (30); toxocariasis (1)
Further genes annotated only to more specific terms: 4090
Evidence codes: IEA electronic annotation; TAS traceable author statement

Associated genes (263):
- Adcyap1: implicated via orthology, IEA based on Adcyap1 (Rno)
- Ppara: implicated via orthology, IEA based on Ppara (Rno)
- Gja1: marker via orthology, IEA based on Gja1 (Rno)
- Lpl: marker via orthology, IEA based on Lpl (Rno)
- C3 (complement component 3): marker via orthology, IEA based on C3 (Rno)
- Bmp6: marker via orthology, IEA based on Bmp6 (Rno)
- Gpx1: marker via orthology, IEA based on Gpx1 (Rno)
- Pck1 (phosphoenolpyruvate carboxykinase 1, cytosolic): marker via orthology, IEA based on Pck1 (Rno)
- S100b: marker via orthology, IEA based on S100B (Hsa)
- Ppp3ca: marker via orthology, IEA based on Ppp3ca (Rno)
- Hspb1: marker via orthology, IEA based on Hspb1 (Rno)
- Prf1: marker via orthology, IEA based on PRF1 (Hsa)
- Lep: marker via orthology, IEA based on Lep (Rno)
- Xdh: marker via orthology, IEA based on Xdh (Rno)
- Pam: marker via orthology, IEA based on Pam (Rno)
- Pgr (progesterone receptor): marker via orthology, IEA based on Pgr (Rno)
- C1qa: marker via orthology, IEA based on C1qa (Rno)
- Cxcl2: marker via orthology, IEA based on Cxcl2 (Rno)
- Epor: marker via orthology, IEA based on Epor (Rno)
- Apod: marker via orthology, IEA based on Apod (Rno)
- Adam15: marker via orthology, IEA based on Adam15 (Rno)
- Igf2: marker via orthology, IEA based on Igf2 (Rno)
- Casp12: marker via orthology, IEA based on Casp12 (Rno)
- Cask: marker via orthology, IEA based on Cask (Rno)
- Tbk1: implicated via orthology, IEA based on TBK1 (Hsa)
- Rps27a: marker via orthology, IEA based on Rps27a (Rno)
- Tlr4: marker via orthology, IEA based on Tlr4 (Rno)
- Bmpr2: marker via orthology, IEA based on Bmpr2 (Rno)
- Cyp4f14: marker via orthology, IEA based on Cyp4f1 (Rno)
- Il4: marker via orthology, IEA based on Il4 (Rno)
- Eno2: marker via orthology, IEA based on ENO2 (Hsa)
- Ppp1r21: implicated via orthology, IEA based on PPP1R21 (Hsa)
- Fmr1: marker via orthology, IEA based on Fmr1 (Rno)
- Mt3: marker via orthology, IEA based on Mt3 (Rno)
- Nppb (natriuretic peptide type B): marker via orthology, IEA based on NPPB (Hsa)
- Il1b (interleukin 1 beta): marker via orthology, IEA based on Il1b (Rno)
- Apaf1: marker via orthology, IEA based on Apaf1 (Rno)
- Abcc8: implicated via orthology, IEA based on Abcc8 (Rno)
- Hspa4: marker via orthology, IEA based on Hspa4 (Rno)
- Hk1: marker via orthology, IEA based on Hk1 (Rno)
- Casp1: marker via orthology, IEA based on Casp1 (Rno)
- Kat5: implicated via orthology, IEA based on KAT5 (Hsa)
- Igf1: implicated via orthology, IEA based on IGF1 (Hsa)
- Trf: marker via orthology, IEA based on Tf (Rno)
- Sele: marker via orthology, IEA based on Sele (Rno)
- Il1a (interleukin 1 alpha): marker via orthology, IEA based on Il1a (Rno)
- Sstr4: marker via orthology, IEA based on Sstr4 (Rno)
- Irf3: implicated via orthology, IEA based on IRF3 (Hsa)
- Bscl2: implicated via orthology, IEA based on BSCL2 (Hsa)
- Phb1: marker via orthology, IEA based on Phb1 (Rno)
- Palld (palladin, cytoskeletal associated protein): marker via orthology, IEA based on Palld (Rno)
- Mif: marker via orthology, IEA based on Mif (Rno)
- Slc18a3: marker via orthology, IEA based on Slc18a3 (Rno)
- Ccr5: marker via orthology, IEA based on Ccr5 (Rno)
- Map3k7 (mitogen-activated protein kinase kinase kinase 7): implicated via orthology, IEA based on Map3k7 (Rno)
- Cul5: marker via orthology, IEA based on Cul5 (Rno)
- Bcl2: implicated via orthology, IEA based on Bcl2 (Rno)
- Aifm1: marker via orthology, IEA based on Aifm1 (Rno)
- Csnk1a1 (casein kinase 1, alpha 1): implicated via orthology, IEA based on HRR25 (Sce)
- Actr2: marker via orthology, IEA based on Actr2 (Rno)
- Pdgfrb: marker via orthology, IEA based on Pdgfrb (Rno)
- Kcnj10: marker via orthology, IEA based on Kcnj10 (Rno)
- Cdkn1a: marker via orthology, IEA based on Cdkn1a (Rno)
- Clcn2: implicated via orthology, IEA based on CLCN2 (Hsa)
- Mmp9: implicated via orthology, IEA based on Mmp9 (Rno)
- Nos2: marker via orthology, IEA based on Nos2 (Rno)
- Tardbp: marker via orthology, IEA based on TARDBP (Hsa)
- Bad (BCL2-associated agonist of cell death): marker via orthology, IEA based on Bad (Rno)
- Eif3e: implicated via orthology, IEA based on Eif3e (Rno)
- Dpysl2 (dihydropyrimidinase-like 2): marker via orthology, IEA based on Dpysl2 (Rno)
- Mdm2: marker via orthology, IEA based on Mdm2 (Rno)
- Agtr1a: marker via orthology, IEA based on Agtr1a (Rno)
- Cast: marker via orthology, IEA based on Cast (Rno)
- Hspa5: marker via orthology, IEA based on Hspa5 (Rno)
- Nefh: marker via orthology, IEA based on NEFH (Hsa)
- Dnmt1: marker via orthology, IEA based on Dnmt1 (Rno)
- Il16: marker via orthology, IEA based on Il16 (Rno)
- Akt1: marker via orthology, IEA based on AKT1 (Hsa), Akt1 (Rno)
- Ahr: marker via orthology, IEA based on Ahr (Rno)
- Ticam1: implicated via orthology, IEA based on TICAM1 (Hsa)
- Cd40: implicated via orthology, IEA based on Cd40 (Rno)
- Fas (Fas cell surface death receptor): marker via orthology, IEA based on Fas (Rno)
- Acan: marker via orthology, IEA based on Acan (Rno)
- Bax: marker via orthology, IEA based on Bax (Rno)
- Sstr2 (somatostatin receptor 2): marker via orthology, IEA based on Sstr2 (Rno)
- Tjp1: marker via orthology, IEA based on Tjp1 (Rno)
- Map1lc3a: marker via orthology, IEA based on Map1lc3a (Rno)
- Nefl: marker via orthology, IEA based on NEFL (Hsa)
- Bdnf: marker via orthology, IEA based on BDNF (Hsa), Bdnf (Rno)
- Tnf: implicated via orthology, IEA based on Tnf (Rno)
- Gdnf: marker via orthology, IEA based on Gdnf (Rno)
- Reg3b: marker via orthology, IEA based on Reg3b (Rno)
- Hk2: marker via orthology, IEA based on Hk2 (Rno)
- Myrf: implicated via orthology, IEA based on MYRF (Hsa)
- Hp: marker via orthology, IEA based on Hp (Rno)
- Hmgcr: implicated via orthology, IEA based on Hmgcr (Rno)
- Pdgfb: marker via orthology, IEA based on Pdgfb (Rno)
- Aif1: marker via orthology, IEA based on Aif1 (Rno)
- Abcb1b: implicated via orthology, IEA based on ABCB1 (Hsa)
- Map2k4: implicated via orthology, IEA based on Map2k4 (Rno)
- Ptgs2: implicated via orthology, IEA based on Ptgs2 (Rno)
- Gsk3b: marker via orthology, IEA based on Gsk3b (Rno)
- Il6: marker via orthology, IEA based on Il6 (Rno)
- Robo3: marker via orthology, IEA based on Robo3 (Rno)
- Phb2: marker via orthology, IEA based on Phb2 (Rno)
- Dusp5: marker via orthology, IEA based on Dusp5 (Rno)
- Irf1: marker via orthology, IEA based on Irf1 (Rno)
- Kdr: implicated via orthology, IEA based on Kdr (Rno)
- Pms2: implicated via orthology, IEA based on PMS2 (Hsa)
- Vegfa: marker via orthology, IEA based on Vegfa (Rno)
- Th: marker via orthology, IEA based on Th (Rno)
- Nos3: marker via orthology, IEA based on Nos3 (Rno)
- Epha4: marker via orthology, IEA based on EPHA4 (Hsa)
- Map1b: marker via orthology, IEA based on Map1b (Rno)
- Pdgfa: marker via orthology, IEA based on Pdgfa (Rno)
- Ager: marker via orthology, IEA based on Ager (Rno)
- Ppp2r2b: implicated via orthology, IEA based on PPP2R2B (Hsa)
- Eif2ak1: implicated via orthology, IEA based on EIF2AK1 (Hsa)
- Apbb1: marker via orthology, IEA based on Apbb1 (Rno)
- Trpm2: marker via orthology, IEA based on Trpm2 (Rno)
- Cspg4: marker via orthology, IEA based on Cspg4 (Rno)
- Ren1: marker via orthology, IEA based on Ren (Rno)
- Il5: marker via orthology, IEA based on Il5 (Rno)
- Snca (synuclein, alpha): marker via orthology, IEA based on Snca (Rno)
- Bcat1: marker via orthology, IEA based on Bcat1 (Rno)
- Adam17: marker via orthology, IEA based on Adam17 (Rno)
- Ank3: marker via orthology, IEA based on Ank3 (Rno)
- Mt2: marker via orthology, IEA based on Mt2 (Rno)
- Ace: marker via orthology, IEA based on Ace (Rno)
- Slit2: implicated via orthology, IEA based on Slit2 (Rno)
- Rela: marker via orthology, IEA based on Rela (Rno)
- Pias1: marker via orthology, IEA based on Pias1 (Rno)
- Ptger3: marker via orthology, IEA based on Ptger3 (Rno)
- Bnip3: marker via orthology, IEA based on Bnip3 (Rno)
- Timp2: marker via orthology, IEA based on Timp2 (Rno)
- Cd163: marker via orthology, IEA based on CD163 (Hsa)
- Exosc5: implicated via orthology, IEA based on EXOSC5 (Hsa)
- Timp1: marker via orthology, IEA based on Timp1 (Rno)
- Birc5: marker via orthology, IEA based on Birc5 (Rno)
- mt-Co2 (cytochrome c oxidase II, mitochondrial): marker via orthology, IEA based on Mt-co2 (Rno)
- Pecam1: implicated via orthology, IEA based on Pecam1 (Rno)
- Gfap: marker via orthology, IEA based on Gfap (Rno)
- Robo1 (roundabout guidance receptor 1): marker via orthology, IEA based on Robo1 (Rno)
- Unc93b1: implicated via orthology, IEA based on UNC93B1 (Hsa)
- Ep300: marker via orthology, IEA based on Ep300 (Rno)
- Strn: marker via orthology, IEA based on Strn (Rno)
- Eif2s1: implicated via orthology, IEA based on Eif2s1 (Rno)
- Gjb6: marker via orthology, IEA based on Gjb6 (Rno)
- Drd2: implicated via orthology, IEA based on Drd2 (Rno)
- Mycbp2: implicated via orthology, IEA based on hiw (Dme)
- Hmox1: implicated via orthology, IEA based on Hmox1 (Rno)
- Ranbp2: implicated via orthology, IEA based on RANBP2 (Hsa)
- Il3: marker via orthology, IEA based on IL3 (Hsa) | implicated via orthology, IEA based on Il3 (Rno)
- Ngb: marker via orthology, IEA based on Ngb (Rno)
- Cxcl1: marker via orthology, IEA based on Cxcl1 (Rno)
- Csnk1e: implicated via orthology, IEA based on HRR25 (Sce)
- Csf2: implicated via orthology, IEA based on Csf2 (Rno)
- Aqp4: marker via orthology, IEA based on Aqp4 (Rno)
- Trappc2l: implicated via orthology, IEA based on TRAPPC2L (Hsa)
- Dab2: marker via orthology, IEA based on Dab2 (Rno)
- Myoc: marker via orthology, IEA based on Myoc (Rno)
- Vcam1: marker via orthology, IEA based on Vcam1 (Rno)
- Gsn: marker via orthology, IEA based on Gsn (Rno)
- G6pd2: marker via orthology, IEA based on G6pd (Rno)
- Dbr1: implicated via orthology, IEA based on DBR1 (Hsa)
- Pde2a (phosphodiesterase 2A, cGMP-stimulated): implicated via orthology, IEA based on PDE2A (Hsa)
- Nt5e: marker via orthology, IEA based on Nt5e (Rno)
- Ccl20: marker via orthology, IEA based on Ccl20 (Rno)
- Drosha: implicated via orthology, IEA based on DROSHA (Hsa), drosha (Dme)
- Kars1: implicated via orthology, IEA based on KARS1 (Hsa)
- Atg12: marker via orthology, IEA based on Atg12 (Rno)
- Clcn3: implicated via orthology, IEA based on CLCN3 (Hsa)
- Pdgfra: marker via orthology, IEA based on Pdgfra (Rno)
- Tnfrsf1a: marker via orthology, IEA based on Tnfrsf1a (Rno)
- Il18: implicated via orthology, IEA based on Il18 (Rno)
- Stat3: implicated via orthology, IEA based on Stat3 (Rno)
- Elk1: implicated via orthology, IEA based on Elk1 (Rno)
- Dut: marker via orthology, IEA based on DUT (Hsa)
- Nfe2l2: marker via orthology, IEA based on Nfe2l2 (Rno)
- Npy: marker via orthology, IEA based on Npy (Rno)
- Rhoa: marker via orthology, IEA based on Rhoa (Rno)
- Mgmt: implicated via orthology, IEA based on MGMT (Hsa)
- Ireb2: marker via orthology, IEA based on Ireb2 (Rno)
- Skp2: marker via orthology, IEA based on Skp2 (Rno)
- Thbd (thrombomodulin): marker via orthology, IEA based on THBD (Hsa)
- Map2: implicated via orthology, IEA based on Map2 (Rno)
- Jak2: implicated via orthology, IEA based on Jak2 (Rno)
- Adra1a: marker via orthology, IEA based on Adra1a (Rno)
- Slc6a4: marker via orthology, IEA based on SLC6A4 (Hsa)
- Cd40lg (CD40 ligand): marker via orthology, IEA based on Cd40lg (Rno)
- Mag: implicated via orthology, IEA based on Mag (Rno)
- Stat1 (signal transducer and activator of transcription 1): implicated via orthology, IEA based on Stat1 (Rno)
- Cyp11a1: marker via orthology, IEA based on Cyp11a1 (Rno)
- Hmgb1: implicated via orthology, IEA based on Hmgb1 (Rno)
- Fn1 (fibronectin 1): marker via orthology, IEA based on Fn1 (Rno)
- Comt: marker via orthology, IEA based on Comt (Rno)
- Foxp1: implicated via orthology, IEA based on Foxp1 (Rno)
- Rchy1: marker via orthology, IEA based on Rchy1 (Rno)
- Hif3a (hypoxia inducible factor 3, alpha subunit): marker via orthology, IEA based on Hif3a (Rno)
- Cnp (2',3'-cyclic nucleotide 3' phosphodiesterase): marker via orthology, IEA based on Cnp (Rno)
- App: marker via orthology, IEA based on APP (Hsa)
- Ret: marker via orthology, IEA based on Ret (Rno)
- Ppargc1a: marker via orthology, IEA based on Ppargc1a (Rno)
- Ngfr: implicated via orthology, IEA based on Ngfr (Rno)
- Nup214: implicated via orthology, IEA based on NUP214 (Hsa)
- Gjd2: marker via orthology, IEA based on Gjd2 (Rno)
- Atp5pd: implicated via orthology, IEA based on Atp5pd (Rno)
- Fadd: marker via orthology, IEA based on Fadd (Rno)
- Cpt2: implicated via orthology, IEA based on CPT2 (Hsa)
- Icam1: marker via orthology, IEA based on Icam1 (Rno)
- Inhbb: marker via orthology, IEA based on Inhbb (Rno)
- Ucp2: implicated via orthology, IEA based on UCP2 (Hsa)
- Vim: marker via orthology, IEA based on Vim (Rno)
- Csnk1d: implicated via orthology, IEA based on HRR25 (Sce)
- Epas1: implicated via orthology, IEA based on Epas1 (Rno)
- Vegfb: marker via orthology, IEA based on Vegfb (Rno)
- Map2k6: implicated via orthology, IEA based on Map2k6 (Rno)
- Serpinf1: marker via orthology, IEA based on Serpinf1 (Rno) | implicated via orthology, IEA based on SERPINF1 (Hsa)
- Uba52: marker via orthology, IEA based on Uba52 (Rno)
- Ptprz1: marker via orthology, IEA based on Ptprz1 (Rno)
- Stim2: implicated via orthology, IEA based on stim2b (Dre)
- Pten: implicated, TAS (Pten<tm2Mak>) PMID:19470613
- Abcb1a: implicated via orthology, IEA based on ABCB1 (Hsa)
- Gja5: marker via orthology, IEA based on Gja5 (Rno)
- Hdac6: implicated via orthology, IEA based on Hdac6 (Rno)
- F2: implicated via orthology, IEA based on F2 (Hsa)
- Tlr2: marker via orthology, IEA based on Tlr2 (Rno)
- Cyp1a1: marker via orthology, IEA based on Cyp1a1 (Rno)
- Apoe: implicated via orthology, IEA based on APOE (Hsa)
- Sirt1: marker via orthology, IEA based on Sirt1 (Rno)
- Agt: marker via orthology, IEA based on Agt (Rno)
- Casp8: marker via orthology, IEA based on Casp8 (Rno)
- Ccl2: implicated via orthology, IEA based on Ccl2 (Rno)
- Snw1: marker via orthology, IEA based on Snw1 (Rno)
- P2ry1: marker via orthology, IEA based on P2ry1 (Rno)
- Ren2: marker via orthology, IEA based on Ren (Rno)
- Arnt: marker via orthology, IEA based on Arnt (Rno)
- Sparc: marker via orthology, IEA based on Sparc (Rno)
- Epo: implicated via orthology, IEA based on EPO (Hsa) | marker via orthology, IEA based on Epo (Rno)
- Hcn1: marker via orthology, IEA based on Hcn1 (Rno)
- Becn1: marker via orthology, IEA based on Becn1 (Rno)
- Crp: marker via orthology, IEA based on CRP (Hsa)
- Hnrnpr: implicated via orthology, IEA based on HNRNPR (Hsa)
- Pawr: marker via orthology, IEA based on Pawr (Rno)
- Slit3: marker via orthology, IEA based on Slit3 (Rno)
- Sstr3: marker via orthology, IEA based on Sstr3 (Rno)
- Il10: implicated via orthology, IEA based on Il10 (Rno) | marker via orthology, IEA based on IL10 (Hsa)
- Bysl: marker via orthology, IEA based on Bysl (Rno)
- Casp3: marker via orthology, IEA based on Casp3 (Rno)
- G6pdx (glucose-6-phosphate dehydrogenase X-linked): marker via orthology, IEA based on G6pd (Rno)
- Cdkn1b: marker via orthology, IEA based on Cdkn1b (Rno)
- Anp32a: marker via orthology, IEA based on Anp32a (Rno)
- Ambp: marker via orthology, IEA based on AMBP (Hsa)
- Robo2: marker via orthology, IEA based on Robo2 (Rno)
- Pde4d: marker via orthology, IEA based on Pde4d (Rno)
- Hif1a: marker via orthology, IEA based on Hif1a (Rno)
- Avpr1a: marker via orthology, IEA based on Avpr1a (Rno)
- Mbp: implicated via orthology, IEA based on Mbp (Rno)
- Ptgs1: marker via orthology, IEA based on PTGS1 (Hsa), Ptgs1 (Rno)
- Htr7: implicated via orthology, IEA based on Htr7 (Rno)
- Nqo1: marker via orthology, IEA based on Nqo1 (Rno)
- Csf3: implicated via orthology, IEA based on CSF3 (Hsa)
- Slit1 (slit guidance ligand 1): marker via orthology, IEA based on Slit1 (Rno)
